esophageal carcinoma gene list
Homo sapiens, Enrichr library Enrichr Users Contributed Lists 2020

Set type: gene lists contributed by users
Resource: https://maayanlab.cloud/Enrichr

Genes (64):
HOXA10 ABLIM3 GPX3 SERPINH1 FOXM1 ABLIM1 MMP13 SCNN1B PTN EMP1 UBL3 ITGB4 CPEB3 MFAP2 KIF4A HPGD COBL NDRG2 SLC6A1 MAL KIF4B RRAGD CAPN5 PLAU CRISP3
AGRN COL10A1 LAMC2 RMND5B BGN PCP4 IGF2BP2 EPB41L3 CITED2 ZNF365 CYP4B1 PPP1R3C RORA HOMER3 APOC1 PLXNA1 CFD NUCB2 EPB41L4A ITPR3 TMEM132A RFC4 KANK1 GNE MMP11
CENPI SASH1 SPINK5 BBOX1 MGST2 MYBL2 FMO2 EDN3 MGLL KAT2B BID TEAD4 DOCK9 HSPB8
